hepatitis
Homo sapiens, Rat Genome Database disease ontology annotations

A liver disease that is characterized as an inflammation of the liver.

Identifier: DOID:2237
Parent terms: is a liver disease
Child terms with annotated genes: alcoholic hepatitis (42); viral hepatitis (219); Animal Hepatitis (18); Acute Hepatitis (16); Chronic Hepatitis (177)
Evidence codes: EXP inferred from experiment; IAGP association of genotype and phenotype; IDA direct assay; IEP expression pattern; ISO sequence orthology; ISS sequence or structural similarity

Genes annotated directly (42):
- ABO (ABO, alpha 1-3-N-acetylgalactosaminyltransferase and alpha 1-3-galactosyltransferase): susceptibility, IAGP PMID:32379894
- AFP (alpha fetoprotein): ISO PMID:2459091
- AIRE (autoimmune regulator): IAGP from ClinVar PMID:25741868
- ALB (albumin): EXP from CTD PMID:21851314
- ATP7B (ATPase copper transporting beta): EXP from CTD PMID:14574444
- CAT (catalase): EXP from CTD PMID:1937386
- CCNE1 (cyclin E1): ISO PMID:29551768
- CD1D (CD1d molecule): ameliorates, ISO PMID:24058536
- CEL (carboxyl ester lipase): IAGP from ClinVar PMID:25741868
- CTLA4 (cytotoxic T-lymphocyte associated protein 4): IAGP from ClinVar PMID:25741868
- ENPP2 (ectonucleotide pyrophosphatase/phosphodiesterase 2): EXP from CTD PMID:17850827
- F2R (coagulation factor II thrombin receptor): EXP from CTD PMID:21907177
- F5 (coagulation factor V): severity, IEP PMID:15340576 | treatment, IEP PMID:1903342
- FASLG (Fas ligand): EXP from CTD PMID:19706026 | severity, ISO PMID:28406481
- FCGR2B (Fc gamma receptor IIb): severity, ISO PMID:17322382
- GATA3 (GATA binding protein 3): IAGP from ClinVar
- GNMT (glycine N-methyltransferase): EXP from CTD PMID:21137059
- GOLM1 (golgi membrane protein 1): IEP PMID:21140449
- GRHPR (glyoxylate and hydroxypyruvate reductase): IAGP from ClinVar PMID:11030416
- GZMB (granzyme B): EXP from CTD PMID:19706026
- HMOX1 (heme oxygenase 1): EXP from CTD PMID:14512878
- HNF1B (HNF1 homeobox B): IAGP from ClinVar PMID:11845238
- IFNG (interferon gamma): EXP from CTD PMID:3091246; ISS from MouseDO
- IKBKG (inhibitor of nuclear factor kappa B kinase regulatory subunit gamma): ISO PMID:25173965; ISO PMID:29551768
- INS (insulin): EXP from CTD PMID:12243603
- KEAP1 (kelch like ECH associated protein 1): EXP from CTD PMID:20404090
- LIPC (lipase C, hepatic type): ISO PMID:7078435
- MAPK8 (mitogen-activated protein kinase 8): ISO PMID:25173965
- MAPK9 (mitogen-activated protein kinase 9): ISO PMID:25173965
- MASP2 (MBL associated serine protease 2): IAGP from ClinVar
- NOS2 (nitric oxide synthase 2): ISO PMID:21913985
- NR5A2 (nuclear receptor subfamily 5 group A member 2): treatment, ISO PMID:28406481
- OGG1 (8-oxoguanine DNA glycosylase): ISO PMID:14633694
- PARP1 (poly(ADP-ribose) polymerase 1): EXP from CTD PMID:20561897
- PDCD1 (programmed cell death 1): IEP PMID:19739236
- PDCD10 (programmed cell death 10): IEP PMID:32186778
- SELL (selectin L): ameliorates, ISO PMID:7534512
- SPARC (secreted protein acidic and cysteine rich): EXP from CTD PMID:23408952
- SPP1 (secreted phosphoprotein 1): IDA PMID:15712659
- TF (transferrin): EXP from CTD PMID:21907177
- TNF (tumor necrosis factor): EXP from CTD PMID:25200604
- TTC21B (tetratricopeptide repeat domain 21B): IAGP from ClinVar

Further genes annotated to more specific terms (288):
MIR378A, MIR148A, BIRC3, HLA-DQA1, MIR194-2, CYP7A1, GPT, IFNB1, VWF, APOE, CASP3, SLCO1B1, PTX3, HLA-DQB1, NLRP3, IFNAR1, ATG3, IL33R, IRF5, COL1A1, BECN1, KAT2A, COMMD1, FAH, SMAD4,
LRP1, TNFSF13B, MIR28, CD226, CLDN1, CCR3, AHR, HLA-G, CCL3, ATOX1, KLRC1, IL18, MIR455, IGF2, NFKBIA, XRCC1, CCL2, LDLR, ZFHX3, NQO1, LEP, TERT, CYP27B1, CD274, IL10,
CYP3A4, SLC10A1, HFE, LEPR, MET, CCND1, TLR9, MIR155, CCR1, SLCO1B3, GSTT1, TNFAIP3, MIR22, FGF19, C2, MIR107, ABCB1, RNASEL, CYP2E1, IL32, EIF2AK3, ABCA1, CCL4L2, TLR8, ICAM1,
IL21, PRKCSH, CPS1, CA1, DDR1, CD163, SHC1, C1S, COX17, IL9, SOD1, CXCL2, ISG15, CD209, ARID1A, LPAR1, SULT1E1, TNFRSF13B, NFKB1, CD40, PDIA3, KRT18, IL18BP, APP, HRAS,
RINT1, IRF1, IFNGR1, C1QC, PDCD1LG2, IL6, SCARB1, MIR122, UGT1A1, ACE, ATG7, TLR2, LOXL2, AKT1, VDR, HLA-C, UBD, MIR99A, ITPA, CCL5, LPL, CYP2A6, PHKA2, MIR378I, TFF3,
MT1A, CPT1A, CXCL1, ATP7A, SQSTM1, HLA-DRB1, TLR4, IL12A, SLC11A1, PPARA, IFNL4, STAT1, SMAD2, ABCC2, HGF, F2, OTC, HP, FOXP3, MBL2, STAT4, GPT2, ACTA2, STAT3, CD68,
ALDOB, KIR3DS1, IL5, IFNL1, STAT2, KIR2DL2, IL10RB, MIR6881, NR0B2, MKI67, CCL4, TNFRSF1A, MIR885, IRF9, DOCK8, IFNAR2, TRPV1, CCR5, IDO1, PLAT, KRT7, RIGI, PLAUR, MIR204, KIR2DS1,
GPC3, HMGCR, IL12B, MIR223, MIR21, TAP1, TREM1, MIR1468, CTNNB1, FBXO11, NR1H4, MIRLET7C, PIK3CD, CCN2, MYC, MIR365A, ANG, PREX2, STS, MIR365B, KRT19, DNASE1, FAS, IFNA1, MIR193B,
DMD, MPL, PPIA, IL22, HLA-DPA1, IL27, SLC6A4, IL17D, VIP, PRDM1, MIR192, CCND2, IFNA2, PTEN, APOA1, JAK1, NCR3, MIR181C, UGT1A6, PRF1, H19, KRT8, GGT1, ADAR, IL33,
TLR7, EIF2AK2, TGFB1, USP18, ADIPOQ, IL2, MX1, NTHL1, CLEC4M, UBE2L3, MAP4K4, PRDX5, LGALS3, PPP1R15A, CA2, SREBF1, MIR100, STING1, MIR190A, IL13, CXCL10, MTHFR, CP, TLR3, NCR1,
MYD88, SAMHD1, ITIH4, KIR3DL1, ITGB6, CYP2D6, CA9, PTPRC, VEGFA, GRAP2, CXCL8, HLA-DPB1, KIT, AGT, IFNL3, KLRK1, OPRM1, LOX, AURKA, GSTM1, MIR146A, ABCB11, IL4, GPX1, IL2RB,
CD81, CCS, CEMIP2, CRP, AICDA, MTOR, TSC2, PLAU, ZC3H12A, LCN2, IL1B, MIR125B2, EFTUD2
